Organism: Homo sapiens
Source: Gene Ontology annotations
Aspect: cellular component
Evidence codes: IBA biological aspect of ancestor; IEA electronic annotation; IPI physical interaction; ISS sequence or structural similarity

Genes annotated directly (5):
- NAPA (NSF attachment protein alpha): part of, IBA; IEA
- NAPB (NSF attachment protein beta): part of, IBA; IEA
- SNAP25 (synaptosome associated protein 25): part of, IPI PMID:20798282
- STX1A (syntaxin 1A): part of, IPI PMID:20798282; IEA
- VAMP2 (vesicle associated membrane protein 2): part of, IPI PMID:20798282; ISS

GO term: synaptobrevin 2-SNAP-25-syntaxin-1a complex
A SNARE complex that contains synaptobrevin 2 (VAMP2), SNAP-25, and syntaxin 1a (or orthologs thereof).
Identifier: GO:0070044
Parent terms: is a SNARE complex
